Transcription factor: GSC (goosecoid homeobox)
Species: Homo sapiens
Database: ChEA3 tissue library, adipose
Content: genes co-expressed with the factor in samples of this tissue

Co-expressed genes (300):
DDAH2, PALM, PLAC9, SOD3, RARRES2, SLC2A4RG, VEGFB, ZNF358, CFD, MAF1, C1QTNF5, C16orf86, AVP, HSPB2-C11orf52, PKN1, LYL1, FRS3, USF2, TNFSF12, RRAS, B3GALT4, GPX1, MOB2, WNT11, SPSB3,
SIGIRR, H1-10, HOXC9, CLDN5, LZTS2, LRP3, MARCHF2, CRIP1, RALY, PXDC1, AGPAT2, TSPAN4, DPP7, FAM50B, ID1, UCK1, ARHGEF4, AVPR2, RNPEPL1, RFNG, KANK3, ADIRF, CCDC124, NPEPL1, GIMAP1-GIMAP5,
GNPTG, PLEKHF1, CHADL, RAB11B, TLE2, COXFA4L2, CLEC3B, POLR2E, POMC, ASPNAT, TRIR, ARL8A, TNIP2, SELENOW, NDN, GPX4, CRIP2, CTSF, BAD, IRX6, ABHD17A, TMEM204, GHDC, SNCG, INF2,
CDKN1C, MXRA8, OCEL1, KIF26A, LRP5, DECR2, CDC42EP1, GTPBP6, RHOXF1, MUM1, IRX2-DT, PACS2, BOK, CCS, C1orf35, NHERF2, CYGB, GAS2L1, SSBP4, PNMA8B, YPEL3, FBXW4, INKA1, CISD3, RPS28,
TRIM47, NR1H2, COX7A1, ZNF503, UNC93B1, MMP28, CALHM2, TOLLIP, GET4, MAPK3, CDK2AP2, SYCE1L, RBM42, ZDHHC8, UBXN6, MAP1LC3A, FAU, CMC4, MRPL41, SDR39U1, TCEA2, NPDC1, C1QTNF4, CROCC, ACBD4,
FAAP20, CST3, SART1, VWA1, EGFL7, ARL2, TINAGL1, PPP1R14A, TRIM8, CYBA, ZNF865, EIF4EBP3, NDUFB7, SF3A2, PPDPF, ZFPL1, SH3GLB2, FLOT1, NDUFC1, LIPE, BRI3, JUND, GPR146, NAGLU, FOXS1,
POLR2L, BCAM, DNAJB2, SLC2A8, CPTP, AVPI1, TBC1D17, FBXO17, CIMAP1D, FCGRT, LTBP4, UCKL1, SIVA1, C2CD4C, KLF2, RPLP2, PPP1R12C, SOX18, TSPAN15, GIPC1, ULK1, NAGPA, RPLP1, CPSF4, RGS11,
LTBP3, UBAC1, INPP5E, PNPLA2, BCL7C, BTBD2, MTA1, ZFTRAF1, NUCB1, LHPP, RAB3IL1, KIFC3, HIC1, COL18A1, B4GALT2, GRAMD4, KIAA2013, PRR14, RASIP1, C1QTNF2, TLE5, NOXA1, PLPP7, CDK11B, TSR3,
MAFK, HDAC5, DPM3, NDUFS6, ASCL2, VPS28, CDC37, SLC35C1, PGM5P4, CLEC14A, TRAPPC6A, MEGF6, ZFYVE21, B3GNT8, WIPI2, MAP3K10, ASMTL, GJC2, JDP2, POLR2J, GLI4, EGLN2, HSPB1, CD151, STUB1,
BTBD6, MAP3K11, CTIF, QDPR, DHRS3, PRSS36, NME4, CCN5, TRIP10, SLC1A7, ALKBH7, ANKRD65, UPK3BP1, FRMD1, METRNL, TMEM259, GSDMD, ZNF768, CCDC12, CENPB, OXT, SNX15, ATP5F1D, CTBP1, AIP,
RNF208, CHMP4B, ZNF511, HYI, NDUFA11, ARRDC1, SLC12A7, SSH3, UNC119, SSNA1, RENBP, RTL8A, ADAMTS10, TUSC1, TRARG1, MRPL43, RARG, POLR2I, ATP6V0E2, CIB2, CUEDC1, TRMT112, MGMT, TPSB2, NXNL1,
LRRC61, PPP1R16A, ZNF219, LOC440461, PEPD, EXD3, TMUB1, ZNF524, AKAP17A, CERS4, RBP4, MZT2B, CDC42EP2, ISLR, S100A10, ADRA2C, TMEM11, NT5C, MCRIP1, ABHD14B, SLC25A6, NME3, HMG20B, ID3, TAF10
